Organism: Homo sapiens
Source: miEAA, NPInter mature

microRNAs (4):
hsa-miR-28-3p, hsa-miR-3139, hsa-miR-708-3p, hsa-miR-873-5p

microRNA set: NUDT16L1
